abnormal sensory capabilities/reflexes/nociception
Mus musculus (genes given as human orthologs), Harmonizome dataset MPO Gene-Phenotype Associations

inability or altered ability to respond to a sensory stimulus (Mammalian Phenotype Ontology, MP_0002067)

Link: http://www.informatics.jax.org/searches/Phat.cgi?id=MP:0002067
Set type: phenotype
Association: gene-phenotype associations from phenotyping studies of knockout mice
Measurement: association by various assays depending on phenotype

Genes (661):
TRPA1, INHBB, OTUD7B, CLCN6, UCP1, KCNIP3, MRO, ABHD12, BBS4, AFF2, ATF7, ITPR1, INPP4A, HTR2C, PPT1, EHD1, SPP1, PJVK, CACNA1A, ERBIN, VAMP1, STAMBP, NTRK1, SLC12A2, NIPBL,
CPE, S1PR2, FGFR1, SLC30A4, ASIC3, SLC5A7, OXT, SMN1, FOXB1, AGRN, MAP1B, TP53COR1, DOCK3, ADRA2C, HOXB8, PTGES, ABL2, ATOH1, PSEN1, PACS2, ABCA2, ZIC4, NRDC, ESPN, NPAS3,
MYO5A, MCPH1, KALRN, STOML3, HERC1, GFI1, LTN1, MIR96, CCKBR, CTNNA2, CACNB4, CHRNB2, PIP5K1C, NPR2, PEX5L, PTGIR, TRAM2, NOXO1, CADPS2, TPP1, HTR7, TRPV4, PAFAH1B1, TGIF1, PITX3,
HBP1, MRTFA, RDX, SP4, IFNGR1, USH1C, GNAZ, EPB41L3, PTPRG, PANK2, ELMOD1, CHRM2, HDC, CCL13, GABBR1, ELAVL4, PRKCG, SLC7A7, KCNMA1, NRTN, DMTF1, NF2, RAI1, GLRB, STAM,
ESR1, DDC, SCN10A, RPE65, OTOP3, SLC17A6, FRZB, FKRP, EHMT1, ABCC4, TMC1, BARHL1, OPN4, STARD10, NR2F6, TFAP2A, BBS2, HMGN3, OLIG2, PIRT, CCNYL1, RALBP1, ERBB3, AEBP2, TMIE,
SACK1G, TTLL4, GRID2, MAP3K1, IL10, NFIX, NPC1, PDE6B, HIPK2, GABRA4, TNFRSF1B, HCN1, OTOP1, BLOC1S4, CIB2, RAC3, MMP24, ATCAY, DLG2, SPART, CHRNA9, SRRM4, PRLHR, NPY1R, FLNC,
NMUR2, PTGER3, HTRA2, BMP4, FOS, EN2, POLB, GLRA1, HTR3A, PLCB3, FEZF1, BSPRY, FABP3, FOXI1, TRPM8, MYO10, DNAJC5, DPYSL5, TPCN2, GRIA4, OPRK1, BCKDK, SCN1A, DBNL, NTRK3,
KCNJ12, GALC, HOMER1, ATP2A2, CLPP, ESRRG, TCF7, GPR33, PTGDS, ISLR2, FAAH, RLN3, GABRA1, NAPA, STRBP, SLC26A4, PAX5, NUP88, BRPF1, ABCC3, SYNGAP1, PPARD, PRKN, B9D1, P2RX6,
LOC102723475, LYST, TACR1, DAG1, FGF10, GABRA3, SEMA6C, AADAT, ATP1A3, KCNA6, TTLL1, POU4F3, PRX, BAMBI, SLC6A2, PSAP, PCDH15, ILDR1, PPM1F, MAF, CHRNA4, ADCY8, ADGRV1, SCN4A, OPRD1,
CACNG2, RBFOX3, ANP32E, GNAS, CTSF, KCNJ10, ZEB1, PPP2R5D, LEP, SLC6A1, CDKL5, HTR1B, HMGN1, MICOS10-NBL1, SALL3, PDYN, PROKR1, ADORA1, CHRNB3, DRD1, RETREG3, SELE, LAMA4, SLC17A8, DRD2,
ISL1, PTGS2, AFG3L2, ADORA3, GBX1, OPA1, MYSM1, CACNA1D, MYO15A, TRIB2, GTF2IRD1, CASR, VEGFB, VDR, SH3TC2, EPG5, FGF3, WTAP, ZIC2, SLC6A9, GRM5, CDH8, CTSC, PTPN2, B3GNT3,
COL12A1, B3GALT2, MEOX2, NTN1, EPM2A, ATP2B2, PPARGC1A, TLR2, SHH, NR2E1, TLR4, SUMF1, FBXO11, CFL2, NDRG1, HSPD1, PHYKPL, SPNS2, SLC12A5, DYSF, USP46, KDM8, NRG1, MTARC2, CHRNA3,
MYO7A, AGER, P2RX3, WHRN, HMOX2, SUCO, ALDH2, SEPTIN5, FIGN, USP14, RB1, NDUFS4, DLG4, CAPN7, ABCD4, TENM3, EDNRB, BHLHE22, GNAO1, LIMK2, BLOC1S5, MKKS, MYO6, CACNA2D3, BABAM2,
KCND2, FRMPD4, NGF, MBOAT7, GLRA3, SERPINE2, LXN, CALCB, UBE3A, CERS6, TRPC6, FOXA2, ACHE, ARX, HTR1F, GNG7, IL6, ATN1, AIRE, RYR1, HELT, PREP, PSTPIP2, MECOM, OPA3,
SEMA5B, WNT7A, TSHZ3, ADRA1D, CNTNAP2, CACNA1B, GSTA3, MITF, FOXE3, FGF11, HSPA4, HOXB1, MIB2, KCNJ16, MCOLN3, SATB1, ARRB2, S100B, SRSF4, CSRP2, LARGE1, PRKAR1B, MAFG, RNF7, HTT,
NDN, LAMA2, FGF14, LOXHD1, ADAMTS5, STX1A, BSN, POU4F1, NGFR, KCNQ1, SLC38A10, GRIA2, NDFIP2, PDE8A, GPR3, NAV2, TRPV3, PTGER1, CDK5R1, MECP2, MAP4K5, PGAP3, CACNA1E, GRM1, MID1,
SELENOP, MGLL, SCARB2, CAV1, AHR, SELP, GRIN1, GRIN2D, TLR3, EPHA4, PHOX2B, PAH, GABRR1, LHFPL2, NTSR1, CLN3, DISC1, CNR1, GABRG2, IGHMBP2, CNTNAP4, CDH23, NPB, SCN11A, SLC17A7,
ADGRG1, L1CAM, SUN1, CKMT1A, PARL, SLC25A21, OTOF, PTPRZ1, EMX2, OXTR, RGS4, TBC1D2B, ARHGEF4, LGALS1, SIX1, BDKRB1, GCDH, ASPA, CTNNB1, BDNF, GRID2IP, POU3F4, NOS2, MAT2A, PENK,
LGI4, MADD, UCP2, VEGFA, CCND1, LOC102724788, RNF103, MMP9, F2RL1, NBEA, STUB1, TRPM7, TARDBP, PNOC, PEX2, NID1, XBP1, GRIK1, NLGN3, APOE, HPRT1, LMX1A, XYLB, ZMPSTE24, HDAC4,
SNAP25, MAOA, NTF3, EPS8, HOXD1, ATP1A2, BTBD9, GABBR2, MPZ, ERCC2, SLC12A7, PCSK2, TAMALIN, PTGS1, KCNA2, GPR149, VWA1, HEXB, PTPRQ, LPIN1, PTPRF, IDUA, NPY2R, ADORA2A, RORA,
NOX3, FLT1, TRPC3, MCOLN1, MYOG, CHD7, GJB6, NTRK2, MARCHF9, GLB1, SOD2, SBF2, KCNJ6, SHANK3, UCHL1, LAMC1, ATP6V0A4, CLSTN1, GRIA1, ARAF, EFNB3, ESR2, POMC, GRIN2A, NR4A2,
LRRC7, KIF1A, SOX10, MTMR2, POMK, LATS2, CYB5R2, CLK1, TRPM3, PI4K2A, ZIC1, UCN, NTNG2, PMP22, FOXP2, VPS54, TAC1, KLC2, MRGPRD, MAPK6, DVL1, HOXB13, CLN8, SLC6A4, CYBA,
TMEM68, C1QBP, SLC12A6, P2RX7, GRIK5, NPTN, SRR, SCX, ATXN1, CEP41, PLP1, GRIA3, PREX2, AKAP12, TBX10, CPLX2, GABRB3, TYROBP, DAB1, CELSR1, CDK5, LRTOMT, OPRM1, FYN, CLCN1,
SLC6A5, CD274, CCL3L3, GIT2, ALDH3A2, PINK1, GJA1, GRIN2B, NTSR2, GSX1, SPTBN4, SOX2, KCNH5, BACE1, KCNA1, NELL1, HFE, FXR2, ACP3, OSM, PLCB1, RND3, SSTR4, DST, POMGNT1,
GRK5, USH1G, SLC2A3, LRRC4, GPHN, CACNA1S, MC1R, FAM117B, GRXCR1, MUSK, WFS1, UBE3B, SLC40A1, FBN2, SLITRK6, CSMD1, NIPSNAP1, SCN8A, CLP1, RORB, FBXL3, MRPS35, LMO7, FZD4, GALR2,
FMR1, CASP3, SALL4, CAMK4, CACNA1C, ADCY1, HOXA1, RELN, NPEPPS, OTOG, E2F4, LPAR5, CAPN5, RPL24, ATP8A2, AGTR2, TMOD2, NHLRC1, HOXC8, CACNA2D2, CLDN9, LIF, KIF1B, AFM, GNA11,
NXPH3, BMAL1, PSIP1, ATP1B2, DRD3, DNM1L, SHANK2, PPP1R14C, TRPV1, KLF7, OPRL1
